microRNA set: NONMMUG029858
Species: Mus musculus
Database: miEAA, NPInter precursor

microRNAs (1):
- mmu-mir-374b
